# tau protein binding

Organism: Macaca mulatta
Source: Gene Ontology annotations
Aspect: molecular function
Evidence codes: IBA biological aspect of ancestor; IEA electronic annotation

Binding to tau protein. tau is a microtubule-associated protein, implicated in Alzheimer's disease, Down Syndrome and ALS.

Genes annotated directly (1):
- BIN1 (bridging integrator 1): enables, IBA; IEA

Genes annotated directly: enables, IEA (11):
- HDAC6 (histone deacetylase 6)
- TTBK1 (tau tubulin kinase 1)
- FYN (FYN proto-oncogene, Src family tyrosine kinase)
- DYRK1A (dual specificity tyrosine phosphorylation regulated kinase 1A)
- HSP90AA1 (heat shock protein 90 alpha family class A member 1)
- PICALM (phosphatidylinositol binding clathrin assembly protein)
- CLU (clusterin)
- SMAD2 (SMAD family member 2)
- SNCA (synuclein alpha)
- HSP90AB1 (heat shock protein 90 alpha family class B member 1)
- APOE (apolipoprotein E)

Identifier: GO:0048156
Parent terms: is a cytoskeletal protein binding
